Organism: Mus musculus
Source: Mouse Genome Informatics, Mammalian Phenotype annotations of single-gene genotypes

Genes whose perturbation gives this phenotype (4):
- Galnt1 (polypeptide N-acetylgalactosaminyltransferase 1): Galnt1<tm1.1Jxm>/Galnt1<tm1.1Jxm> PMID:25615642
- Hbegf (heparin-binding EGF-like growth factor): Hbegf<tm1.1Mek>/Hbegf<tm1.1Mek> PMID:12621152
- Tgfb2 (transforming growth factor, beta 2): Tgfb2<tm1Doe>/Tgfb2<tm1Doe> PMID:11390347
- Adam19 (ADAM metallopeptidase domain 19): Adam19<Gt(Betageo)1Bbl>/Adam19<Gt(Betageo)1Bbl> PMID:14673146

Further genes annotated to more specific terms (1):
Adam17

Phenotype: thick tricuspid valve
an increase in the ratio of the tricuspid valve wall thickness to the atrioventricular septum thickness
Identifier: MP:0010629
Synonyms: thick right atrioventricular valve; thick right AV valve; thickened tricuspid valve
Parent terms: is a abnormal tricuspid valve morphology; is a thick atrioventricular valve
Child terms with annotated genes: thick tricuspid valve cusps (1)
